Phenotype: normal spatial extent of centromeric heterochromatin assembly
Species: Schizosaccharomyces pombe
Database: PomBase single-locus phenotype annotations
Description: A cellular process phenotype observed in the vegetative growth phase of the life cycle in which heterochromatin is assembled over a normal (i.e. indistinguishable from wild type) portion of the centromeric region of the chromosome.
Identifier: FYPO:0006368
Synonyms: normal spatial extent of centromeric heterochromatin assembly during vegetative growth; normal spatial extent of centromeric heterochromatin formation
Parent terms: is a normal cellular process during vegetative growth

Genes whose perturbation gives this phenotype (2):
- ago1 (argonaute): ago1delta (deletion, reporter gene assay) PMID:29214404
- dcr1 (dicer): dcr1delta (deletion, reporter gene assay) PMID:29214404
